Set: WP_GLP_1_IN_PANCREATIC_ISLET_CELLS
Species: Homo sapiens
Database: MSigDB 2026.2.Hs, WikiPathways
Description: GLP 1 in pancreatic islet cells
Exact source: WP5447

Members (7):
IL6R GLP1R INS IL6 GCG SLC2A2 SLC2A1
